Innexins (INX)
Drosophila melanogaster, FlyBase gene groups

Identifier: FBgg0000112
Parent terms: subgroup of Channels and pores (TMCAP)

Members (8):
shakB, Inx3, ogre, Inx6, Inx5, Inx7, Inx2, zpg
